Organism: Homo sapiens
Source: Enrichr library BioPlex 2017
Set type: proteins that physically interact with the named protein or belong to its complex
Resource: http://bioplex.hms.harvard.edu/

Genes (17):
ABT1, CCDC102A, CLPB, EVL, IQGAP1, MARK2, NAP1L1, NAP1L4, NDEL1, NOL6, PDCD2L, RNF138, RPS2, RRP7A, SKA1, TSPYL4, ZBTB21

Set: NAP1L5
